Organism: Aspergillus nidulans FGSC A4
Source: Gene Ontology annotations
Aspect: molecular function
Evidence codes: IBA biological aspect of ancestor; IDA direct assay; IEA electronic annotation

Genes annotated directly (3):
- afcA: enables, IDA PMID:16844780; IBA; IEA
- ANIA_06673 (protein afcB): enables, IBA; IEA
- ANIA_10376 (glycoside hydrolase family 95 protein): enables, IBA; IEA

GO term: alpha-L-fucosidase activity
Catalysis of the reaction: an alpha-L-fucoside + H2O = an alcohol + L-fucose.
Identifier: GO:0004560
Parent terms: is a fucosidase activity
